Organism: Homo sapiens
Source: Harmonizome dataset HMDB Metabolites of Enzymes
Set type: metabolite
Association: protein-metabolite associations by manual literature curation
Measurement: association by literature curation

Genes (34):
APOA1, APOA4, APOA5, APOB, APOC3, APOE, CD36, CEL, CES1, CETP, CPT1A, CPT1B, CPT2, DGAT1, DGAT2, LIPA, LIPC, LIPE, LIPF, LIPG, LPL, MGLL, MOGAT1, MOGAT2, MOGAT3,
MTTP, P4HB, PLB1, PNLIP, PNLIPRP1, PNLIPRP2, PNPLA3, PNPLA4, SLC27A1

Gene set: TG(16:1(9Z)/24:0/18:3(6Z,9Z,12Z))
Link: http://www.hmdb.ca/metabolites/HMDB48553
